Gene set: Immune reponse to smallpox (secreted IL-2)
Species: Homo sapiens
Database: Harmonizome dataset GWAS Catalog SNP-Phenotype Associations
Link: https://www.ebi.ac.uk/gwas/search?query=Immune reponse to smallpox (secreted IL-2)
Set type: phenotype
Association: gene-phenotype associations by manual GWAS curation
Measurement: genetic association by data aggregation from genome-wide association and other genetic association studies

Genes (9):
- AHI1-DT (AHI1 divergent transcript)
- RFT1 (RFT1 glycolipid translocator homolog)
- CNTN5 (contactin 5)
- GRIN2B (glutamate ionotropic receptor NMDA type subunit 2B)
- DAGLA (diacylglycerol lipase alpha)
- LOC101927959
- BCAS3 (BCAS3 microtubule associated cell migration factor)
- ATP5MGP5 (ATP synthase membrane subunit g pseudogene 5)
- STIMATE-MUSTN1 (STIMATE-MUSTN1 readthrough)
